regulation of ribosomal subunit export from nucleus
Saccharomyces cerevisiae S288C, Gene Ontology annotations

Any process that modulates the frequency, rate or extent of ribosomal subunit export from nucleus.

Identifier: GO:2000200
Synonyms: regulation of ribosomal subunit export from cell nucleus; regulation of ribosomal subunit export out of nucleus; regulation of ribosomal subunit transport from nucleus to cytoplasm; regulation of ribosomal subunit-nucleus export
Parent terms: is a regulation of nucleocytoplasmic transport; is a regulation of ribonucleoprotein complex localization
Regulates: regulates ribosomal subunit export from nucleus
Child terms with annotated genes: regulation of ribosomal large subunit export from nucleus (1)
Aspect: biological process
Evidence codes: IMP mutant phenotype

Genes annotated directly (2):
- NOG2 (putative GTPase NOG2): involved in, IMP (has input preribosome, large subunit precursor) PMID:24240281
- REA1 (AAA family ATPase midasin): involved in, IMP (has input preribosome, large subunit precursor) PMID:24240281

Further genes annotated to more specific terms (1):
RSP5
